# regulation of CD40 signaling pathway

Organism: Rattus norvegicus
Source: Gene Ontology annotations
Aspect: biological process
Evidence codes: ISO sequence orthology; ISS sequence or structural similarity

Any process that modulates the frequency, rate or extent of signaling via the CD40 signaling pathway.

Genes annotated directly (3):
- Fanca (FA complementation group A): acts upstream of or within, ISO
- Fancd2 (FA complementation group D2): acts upstream of or within, ISO
- Sharpin (SHANK-associated RH domain interactor): involved in, ISS; ISO

Shown not to apply (1):
- Tnfsf18 (TNF superfamily member 18): involved in, ISO

Further genes annotated to more specific terms (3):
- Slamf1 (signaling lymphocytic activation molecule family member 1)
- Tnfaip3 (TNF alpha induced protein 3)
- Trem2 (triggering receptor expressed on myeloid cells 2)

Identifier: GO:2000348
Synonyms: regulation of CD40 signalling pathway
Parent terms: is a regulation of signal transduction
Regulates: regulates CD40 signaling pathway
Child terms with annotated genes: negative regulation of CD40 signaling pathway (2); positive regulation of CD40 signaling pathway (1)
